Organism: Bos taurus
Source: Gene Ontology annotations
Aspect: biological process
Evidence codes: IBA biological aspect of ancestor; IEA electronic annotation; ISS sequence or structural similarity

Genes annotated directly (1):
- SACK1D (scaffolding CK1 anchoring protein D): involved in, ISS; IBA; IEA

GO term: protein localization to mitotic spindle
A process in which a protein is transported to, or maintained in, a location within a mitotic spindle.
Identifier: GO:1902480
Synonyms: protein localisation in mitotic spindle; protein localisation to mitotic spindle; protein localization in mitotic spindle
Parent terms: is a protein localization to microtubule cytoskeleton
